Organism: Rattus norvegicus
Source: Rat Genome Database disease ontology annotations
Evidence codes: ISO sequence orthology

Genes annotated directly (1):
- Palb2 (partner and localizer of BRCA2): ISO from CTD; ISO from OMIM; ISO from ClinVar PMID:16199547

Disease: Fanconi anemia complementation group N
A Fanconi anemia that has material basis in compound heterozygous mutation in the PALB2 gene on chromosome 16p12.
Identifier: DOID:0111094
Synonyms: FANCN
Parent terms: is a monogenic disease; is a Fanconi anemia
